Organism: Homo sapiens
Source: TransmiR v3, ChIP-seq

Level 1: binding at a predicted promoter (166):
hsa-mir-101-1 hsa-mir-10392 hsa-mir-10396a hsa-mir-10396b hsa-mir-10397 hsa-mir-10399 hsa-mir-10401 hsa-mir-10522 hsa-mir-10523 hsa-mir-1179 hsa-mir-1184-1 hsa-mir-1184-2 hsa-mir-1184-3 hsa-mir-1199 hsa-mir-1205 hsa-mir-1206 hsa-mir-1207 hsa-mir-12114 hsa-mir-12119 hsa-mir-12122 hsa-mir-12127 hsa-mir-12129 hsa-mir-12130 hsa-mir-12132 hsa-mir-12133
hsa-mir-12136 hsa-mir-1225 hsa-mir-1233-1 hsa-mir-1234 hsa-mir-1247 hsa-mir-1255b-2 hsa-mir-128-1 hsa-mir-1285-2 hsa-mir-1288 hsa-mir-1296 hsa-mir-1302-10 hsa-mir-1302-2 hsa-mir-1302-3 hsa-mir-132 hsa-mir-139 hsa-mir-146b hsa-mir-1538 hsa-mir-190a hsa-mir-197 hsa-mir-212 hsa-mir-2355 hsa-mir-2467 hsa-mir-3134 hsa-mir-3153 hsa-mir-3155a
hsa-mir-3180-1 hsa-mir-3180-2 hsa-mir-3180-3 hsa-mir-3180-4 hsa-mir-3180-5 hsa-mir-3188 hsa-mir-3195 hsa-mir-3197 hsa-mir-320b-1 hsa-mir-335 hsa-mir-339 hsa-mir-342 hsa-mir-3622a hsa-mir-3648-1 hsa-mir-3648-2 hsa-mir-3649 hsa-mir-3650 hsa-mir-3661 hsa-mir-3671 hsa-mir-3678 hsa-mir-3913-1 hsa-mir-3913-2 hsa-mir-3915 hsa-mir-3917 hsa-mir-3919
hsa-mir-3927 hsa-mir-4304 hsa-mir-4440 hsa-mir-4441 hsa-mir-4442 hsa-mir-4486 hsa-mir-449a hsa-mir-449b hsa-mir-449c hsa-mir-4501 hsa-mir-4520-2 hsa-mir-4522 hsa-mir-4530 hsa-mir-4638 hsa-mir-4642 hsa-mir-4660 hsa-mir-4671 hsa-mir-4674 hsa-mir-4677 hsa-mir-4678 hsa-mir-4681 hsa-mir-4728 hsa-mir-4733 hsa-mir-4746 hsa-mir-4753
hsa-mir-4767 hsa-mir-4793 hsa-mir-4794 hsa-mir-4796 hsa-mir-4797 hsa-mir-486-1 hsa-mir-5002 hsa-mir-5087 hsa-mir-548ak hsa-mir-548f-3 hsa-mir-548f-5 hsa-mir-548v hsa-mir-550a-3 hsa-mir-551a hsa-mir-5584 hsa-mir-563 hsa-mir-568 hsa-mir-5696 hsa-mir-5703 hsa-mir-5707 hsa-mir-5787 hsa-mir-582 hsa-mir-604 hsa-mir-606 hsa-mir-6077
hsa-mir-6083 hsa-mir-6089-1 hsa-mir-6090 hsa-mir-6129 hsa-mir-613 hsa-mir-6131 hsa-mir-639 hsa-mir-6505 hsa-mir-651 hsa-mir-6511a-2 hsa-mir-6529 hsa-mir-659 hsa-mir-6724-1 hsa-mir-6724-2 hsa-mir-6724-3 hsa-mir-6724-4 hsa-mir-6730 hsa-mir-6736 hsa-mir-6754 hsa-mir-6757 hsa-mir-6764 hsa-mir-6770-2 hsa-mir-6796 hsa-mir-6842 hsa-mir-6859-2
hsa-mir-6880 hsa-mir-7-1 hsa-mir-7-2 hsa-mir-7112 hsa-mir-7155 hsa-mir-760 hsa-mir-7845 hsa-mir-8065 hsa-mir-8076 hsa-mir-9-3 hsa-mir-938 hsa-mir-9851 hsa-mir-9898 hsa-mir-9899 hsa-mir-9903 hsa-mir-9986

Level 2: binding at a promoter supported by high-throughput data (485):
hsa-let-7a-1 hsa-let-7d hsa-let-7f-1 hsa-let-7f-2 hsa-let-7g hsa-let-7i hsa-mir-101-2 hsa-mir-103a-1 hsa-mir-103a-2 hsa-mir-107 hsa-mir-1180 hsa-mir-1182 hsa-mir-1183 hsa-mir-1204 hsa-mir-1226 hsa-mir-1236 hsa-mir-1253 hsa-mir-1254-1 hsa-mir-1256 hsa-mir-1266 hsa-mir-1268b hsa-mir-1273c hsa-mir-1273d hsa-mir-1278 hsa-mir-1285-1
hsa-mir-1289-1 hsa-mir-1289-2 hsa-mir-1290 hsa-mir-1291 hsa-mir-1292 hsa-mir-1293 hsa-mir-1294 hsa-mir-1302-11 hsa-mir-1302-4 hsa-mir-1303 hsa-mir-1304 hsa-mir-1306 hsa-mir-130a hsa-mir-130b hsa-mir-1322 hsa-mir-1343 hsa-mir-140 hsa-mir-1469 hsa-mir-151a hsa-mir-153-2 hsa-mir-1537 hsa-mir-1539 hsa-mir-17 hsa-mir-182 hsa-mir-1825
hsa-mir-183 hsa-mir-188 hsa-mir-18a hsa-mir-1908 hsa-mir-1909 hsa-mir-191 hsa-mir-1914 hsa-mir-193a hsa-mir-193b hsa-mir-196a-1 hsa-mir-198 hsa-mir-19a hsa-mir-19b-1 hsa-mir-20a hsa-mir-210 hsa-mir-2110 hsa-mir-218-1 hsa-mir-2277 hsa-mir-2278 hsa-mir-23b hsa-mir-24-1 hsa-mir-27b hsa-mir-28 hsa-mir-2861 hsa-mir-2909
hsa-mir-29b-2 hsa-mir-29c hsa-mir-301b hsa-mir-3064 hsa-mir-30b hsa-mir-30c-1 hsa-mir-30d hsa-mir-30e hsa-mir-31 hsa-mir-3115 hsa-mir-3116-1 hsa-mir-3120 hsa-mir-3121 hsa-mir-3122 hsa-mir-3127 hsa-mir-3137 hsa-mir-3138 hsa-mir-3140 hsa-mir-3146 hsa-mir-3150a hsa-mir-3157 hsa-mir-3158-1 hsa-mir-3161 hsa-mir-3162 hsa-mir-3163
hsa-mir-3165 hsa-mir-3170 hsa-mir-3173 hsa-mir-3176 hsa-mir-3177 hsa-mir-3179-1 hsa-mir-3179-4 hsa-mir-3181 hsa-mir-32 hsa-mir-320a hsa-mir-324 hsa-mir-326 hsa-mir-340 hsa-mir-345 hsa-mir-3605 hsa-mir-3609 hsa-mir-3611 hsa-mir-3614 hsa-mir-3618 hsa-mir-362 hsa-mir-3620 hsa-mir-3651 hsa-mir-3652 hsa-mir-3653 hsa-mir-3654
hsa-mir-3656 hsa-mir-3657 hsa-mir-3658 hsa-mir-365a hsa-mir-365b hsa-mir-3677 hsa-mir-3680-1 hsa-mir-3680-2 hsa-mir-3684 hsa-mir-3691 hsa-mir-378d-2 hsa-mir-3909 hsa-mir-3916 hsa-mir-3922 hsa-mir-3935 hsa-mir-3936 hsa-mir-3939 hsa-mir-3941 hsa-mir-3942 hsa-mir-3944 hsa-mir-3960 hsa-mir-3973 hsa-mir-3978 hsa-mir-424 hsa-mir-425
hsa-mir-4257 hsa-mir-4259 hsa-mir-4263 hsa-mir-4292 hsa-mir-4306 hsa-mir-4315-1 hsa-mir-4315-2 hsa-mir-4320 hsa-mir-4422 hsa-mir-4424 hsa-mir-4427 hsa-mir-4434 hsa-mir-4438 hsa-mir-4444-1 hsa-mir-4448 hsa-mir-4449 hsa-mir-4452 hsa-mir-4453 hsa-mir-4458 hsa-mir-4467 hsa-mir-4469 hsa-mir-4470 hsa-mir-4482 hsa-mir-4489 hsa-mir-4498
hsa-mir-4506 hsa-mir-450a-1 hsa-mir-450a-2 hsa-mir-450b hsa-mir-4511 hsa-mir-4512 hsa-mir-4515 hsa-mir-4517 hsa-mir-4519 hsa-mir-4523 hsa-mir-4633 hsa-mir-4635 hsa-mir-4637 hsa-mir-4639 hsa-mir-4644 hsa-mir-4646 hsa-mir-4647 hsa-mir-4651 hsa-mir-4653 hsa-mir-4654 hsa-mir-4655 hsa-mir-4657 hsa-mir-4658 hsa-mir-4659a hsa-mir-4663
hsa-mir-4664 hsa-mir-4666a hsa-mir-4668 hsa-mir-4669 hsa-mir-4672 hsa-mir-4673 hsa-mir-4676 hsa-mir-4680 hsa-mir-4685 hsa-mir-4687 hsa-mir-4688 hsa-mir-4695 hsa-mir-4700 hsa-mir-4706 hsa-mir-4707 hsa-mir-4720 hsa-mir-4721 hsa-mir-4723 hsa-mir-4724 hsa-mir-4725 hsa-mir-4729 hsa-mir-4730 hsa-mir-4738 hsa-mir-4742 hsa-mir-4744
hsa-mir-4748 hsa-mir-4749 hsa-mir-4755 hsa-mir-4761 hsa-mir-4765 hsa-mir-4769 hsa-mir-4771-2 hsa-mir-4774 hsa-mir-4775 hsa-mir-4779 hsa-mir-4781 hsa-mir-4782 hsa-mir-4786 hsa-mir-4787 hsa-mir-4799 hsa-mir-4804 hsa-mir-484 hsa-mir-491 hsa-mir-4999 hsa-mir-499a hsa-mir-5000 hsa-mir-5001 hsa-mir-5003 hsa-mir-5006 hsa-mir-5009
hsa-mir-500a hsa-mir-500b hsa-mir-501 hsa-mir-5010 hsa-mir-502 hsa-mir-503 hsa-mir-5047 hsa-mir-5089 hsa-mir-5090 hsa-mir-5091 hsa-mir-5094 hsa-mir-5096 hsa-mir-5189 hsa-mir-5192 hsa-mir-5194 hsa-mir-532 hsa-mir-542 hsa-mir-544b hsa-mir-548a-3 hsa-mir-548ac hsa-mir-548ar hsa-mir-548as hsa-mir-548at hsa-mir-548aw hsa-mir-548e
hsa-mir-548j hsa-mir-548k hsa-mir-548l hsa-mir-548n hsa-mir-548o-2 hsa-mir-548s hsa-mir-550a-1 hsa-mir-550a-2 hsa-mir-553 hsa-mir-554 hsa-mir-555 hsa-mir-556 hsa-mir-558 hsa-mir-5581 hsa-mir-5582 hsa-mir-5585 hsa-mir-5587 hsa-mir-562 hsa-mir-564 hsa-mir-566 hsa-mir-567 hsa-mir-5682 hsa-mir-5687 hsa-mir-5690 hsa-mir-5695
hsa-mir-5697 hsa-mir-5706 hsa-mir-574 hsa-mir-576 hsa-mir-579 hsa-mir-580 hsa-mir-583 hsa-mir-586 hsa-mir-589 hsa-mir-590 hsa-mir-591 hsa-mir-593 hsa-mir-595 hsa-mir-597 hsa-mir-600 hsa-mir-601 hsa-mir-607 hsa-mir-6070 hsa-mir-6075 hsa-mir-6079 hsa-mir-6081 hsa-mir-6084 hsa-mir-609 hsa-mir-611 hsa-mir-6124
hsa-mir-6125 hsa-mir-6132 hsa-mir-614 hsa-mir-619 hsa-mir-620 hsa-mir-621 hsa-mir-623 hsa-mir-625 hsa-mir-626 hsa-mir-627 hsa-mir-628 hsa-mir-630 hsa-mir-632 hsa-mir-634 hsa-mir-635 hsa-mir-636 hsa-mir-637 hsa-mir-638 hsa-mir-640 hsa-mir-641 hsa-mir-644a hsa-mir-647 hsa-mir-648 hsa-mir-6504 hsa-mir-6506
hsa-mir-6508 hsa-mir-6509 hsa-mir-6511a-1 hsa-mir-6511b-1 hsa-mir-6511b-2 hsa-mir-6512 hsa-mir-6513 hsa-mir-6514 hsa-mir-6516 hsa-mir-652 hsa-mir-658 hsa-mir-660 hsa-mir-664a hsa-mir-664b hsa-mir-6719 hsa-mir-6728 hsa-mir-6729 hsa-mir-6733 hsa-mir-6734 hsa-mir-6735 hsa-mir-6738 hsa-mir-6739 hsa-mir-6740 hsa-mir-6741 hsa-mir-6745
hsa-mir-6746 hsa-mir-6748 hsa-mir-6749 hsa-mir-6750 hsa-mir-6751 hsa-mir-6755 hsa-mir-6759 hsa-mir-6762 hsa-mir-6766 hsa-mir-6767 hsa-mir-6768 hsa-mir-6769a hsa-mir-6770-1 hsa-mir-6770-3 hsa-mir-6772 hsa-mir-6775 hsa-mir-6776 hsa-mir-6778 hsa-mir-6780a hsa-mir-6780b hsa-mir-6781 hsa-mir-6786 hsa-mir-6793 hsa-mir-6797 hsa-mir-6801
hsa-mir-6806 hsa-mir-6807 hsa-mir-6810 hsa-mir-6812 hsa-mir-6816 hsa-mir-6818 hsa-mir-6822 hsa-mir-6824 hsa-mir-6825 hsa-mir-6826 hsa-mir-6827 hsa-mir-6830 hsa-mir-6831 hsa-mir-6832 hsa-mir-6836 hsa-mir-6837 hsa-mir-6840 hsa-mir-6843 hsa-mir-6844 hsa-mir-6845 hsa-mir-6846 hsa-mir-6847 hsa-mir-6848 hsa-mir-6849 hsa-mir-6850
hsa-mir-6852 hsa-mir-6853 hsa-mir-6854 hsa-mir-6855 hsa-mir-6856 hsa-mir-6857 hsa-mir-6859-1 hsa-mir-6859-3 hsa-mir-6861 hsa-mir-6862-1 hsa-mir-6862-2 hsa-mir-6864 hsa-mir-6865 hsa-mir-6866 hsa-mir-6869 hsa-mir-6871 hsa-mir-6876 hsa-mir-6877 hsa-mir-6879 hsa-mir-6881 hsa-mir-6882 hsa-mir-6888 hsa-mir-6889 hsa-mir-6892 hsa-mir-6893
hsa-mir-7106 hsa-mir-7107 hsa-mir-7110 hsa-mir-7111 hsa-mir-7114 hsa-mir-7150 hsa-mir-744 hsa-mir-761 hsa-mir-762 hsa-mir-765 hsa-mir-7705 hsa-mir-7851 hsa-mir-7854 hsa-mir-7974 hsa-mir-7976 hsa-mir-8055 hsa-mir-8064 hsa-mir-8072 hsa-mir-8073 hsa-mir-8077 hsa-mir-8086 hsa-mir-877 hsa-mir-922 hsa-mir-92a-1 hsa-mir-937
hsa-mir-939 hsa-mir-940 hsa-mir-941-1 hsa-mir-941-2 hsa-mir-941-3 hsa-mir-941-4 hsa-mir-941-5 hsa-mir-95 hsa-mir-96 hsa-mir-98

Transcription factor: CPSF6 (cleavage and polyadenylation specific factor 6)
